Organism: Mus musculus
Source: Mouse Genome Informatics, Mammalian Phenotype annotations of single-gene genotypes
Further genes annotated only to more specific terms: 934

Genes whose perturbation gives this phenotype (482):
- Zrsr2: Zrsr2<em1(IMPC)Mbp>/Zrsr2<em1(IMPC)Mbp>
- Sidt2: Sidt2<tm1.1Hzha>/Sidt2<tm1.1Hzha> PMID:27233614
- Tfr2: Tfr2<em1(IMPC)Rbrc>/Tfr2<em1(IMPC)Rbrc>
- Arg1: Arg1<tm1Rki>/Arg1<tm1Rki> PMID:12052859
- Hprt1: Hprt1<tm1(CUX1)Anep>/Hprt1<+> PMID:17018605
- Chmp2b: Chmp2b<em1(IMPC)Mbp>/Chmp2b<+>
- Timm13: Timm13<em1(IMPC)Tcp>/Timm13<+>
- Casp8: Casp8<em1(IMPC)Ccpcz>/Casp8<+>
- Uggt1: Uggt1<em1(IMPC)Mbp>/Uggt1<+>
- Nos3: Nos3<tm1Plh>/Nos3<tm1Plh> PMID:18206129
- Sec24d: Sec24d<em1(IMPC)Rbrc>/Sec24d<+>
- Pign: Pign<em1(IMPC)Mbp>/Pign<+>
- Tmod3: Tmod3<Gt(RRF004)Byg>/Tmod3<Gt(RRF004)Byg> PMID:24159174
- Pax6: Pax6<em1(IMPC)Mbp>/Pax6<+>
- Bhmt: Bhmt<tm1.2Zei>/Bhmt<tm1.2Zei> PMID:21878621
- B9d1: B9d1<tm1a(EUCOMM)Wtsi>/B9d1<tm1a(EUCOMM)Wtsi> PMID:21763481
- 2610008E11Rik: 2610008E11Rik<em1(IMPC)Mbp>/2610008E11Rik<em1(IMPC)Mbp>
- Rab39b: Rab39b<em1(IMPC)Tcp>/Rab39b<em1(IMPC)Tcp>
- Cyp2c70: Cyp2c70<em1Utr>/Cyp2c70<em1Utr> PMID:31645370; Cyp2c70<em1Sjka>/Cyp2c70<em1Sjka> PMID:35934110
- b2b2025Clo: b2b2025Clo/b2b2025Clo
- Tmc7 (transmembrane channel-like gene family 7): Tmc7<em1(IMPC)Mbp>/Tmc7<em1(IMPC)Mbp>
- Kcnn4: Kcnn4<em1(IMPC)Ccpcz>/Kcnn4<em1(IMPC)Ccpcz>
- Wars1: Wars1<tm1b(EUCOMM)Hmgu>/Wars1<+>
- Sun5 (Sad1 and UNC84 domain containing 5): Sun5<em1(IMPC)Mbp>/Sun5<em1(IMPC)Mbp>
- Pdk2: Pdk2<em1(IMPC)Mbp>/Pdk2<em1(IMPC)Mbp>
- Plxna4 (plexin A4): Plxna4<em1(IMPC)Mbp>/Plxna4<em1(IMPC)Mbp>
- Morc2a: Morc2a<em1(IMPC)Wtsi>/Morc2a<em1(IMPC)Wtsi>
- Ciroz: Ciroz<b2b1167Clo>/Ciroz<b2b1167Clo>
- Lpl: Lpl<tm1Bres>/Lpl<tm1Bres> PMID:8675619
- 3930402G23Rik: 3930402G23Rik<em1.1Gonz>/3930402G23Rik<em1.1Gonz> PMID:35917881
- Abhd6: Abhd6<tm1a(EUCOMM)Hmgu>/Abhd6<tm1a(EUCOMM)Hmgu> PMID:26997277
- Dnmbp: Dnmbp<em1(IMPC)Mbp>/Dnmbp<em1(IMPC)Mbp>
- 1700034E13Rik: 1700034E13Rik<em1(IMPC)Mbp>/1700034E13Rik<em1(IMPC)Mbp>
- Klrb1: Klrb1<tm1b(EUCOMM)Wtsi>/Klrb1<tm1b(EUCOMM)Wtsi>
- Tmem240: Tmem240<em1(IMPC)Ccpcz>/Tmem240<em1(IMPC)Ccpcz>
- Sfn: Sfn<Er>/Sfn<Er> PMID:479550
- Il9: Il9<em1(IMPC)Mbp>/Il9<em1(IMPC)Mbp>
- Nlrp3: Nlrp3<tm1Bhk>/Nlrp3<tm1Bhk> PMID:28939830
- Pitx2: Pitx2<tm1Rsd>/Pitx2<tm1Rsd> PMID:10499586
- Cfap53: Cfap53<em1(IMPC)Wtsi>/Cfap53<em1(IMPC)Wtsi>
- Cxadr (coxsackie virus and adenovirus receptor): Cxadr<em1(IMPC)Mbp>/Cxadr<+>
- Pck1: Pck1<tm1Rwh>/Pck1<tm1Rwh> PMID:16300682
- Btbd2: Btbd2<em1(IMPC)Mbp>/Btbd2<em1(IMPC)Mbp>
- Padi4: Padi4<em1(IMPC)Mbp>/Padi4<em1(IMPC)Mbp>
- Rrm2b: Rrm2b<tm1Ynak>/Rrm2b<tm1Ynak> PMID:12858174
- Pdcd7: Pdcd7<em1(IMPC)Mbp>/Pdcd7<+>
- Zfc3h1: Zfc3h1<em1(IMPC)Mbp>/Zfc3h1<+>
- Slc47a1: Slc47a1<Gt(IST12634F2)Tigm>/Slc47a1<Gt(IST12634F2)Tigm> PMID:21991918
- Ahr: Ahr<tm1Gonz>/Ahr<tm1Gonz> PMID:7732381
- Irx6: Irx6<tm1b(KOMP)Mbp>/Irx6<tm1b(KOMP)Mbp>
- Thim: Thim<Tg(Myh6-TGFB1)1Ljf>/Thim<+> PMID:10644977
- Unc119: Unc119<tm1.1(KOMP)Vlcg>/Unc119<tm1.1(KOMP)Vlcg>
- Afdn: Afdn<em1(IMPC)Mbp>/Afdn<+>
- Gpr83: Gpr83<em1(IMPC)Ccpcz>/Gpr83<em1(IMPC)Ccpcz>
- Smarca4: Smarca4<enu1>/Smarca4<tm1Mag> PMID:16287714
- Meis1: Meis1<tm1Ngc>/Meis1<tm1Ngc> PMID:14713950
- Nucb1: Nucb1<em1(IMPC)Mbp>/Nucb1<em1(IMPC)Mbp>
- Zc3h8: Zc3h8<em1(IMPC)Ccpcz>/Zc3h8<+>
- Il17a: Il17a<em1(IMPC)Mbp>/Il17a<em1(IMPC)Mbp>
- Or1e1c: Or1e1c<em1(IMPC)Mbp>/Or1e1c<em1(IMPC)Mbp>
- Iglon5: Iglon5<em1(IMPC)Mbp>/Iglon5<em1(IMPC)Mbp>
- Tcra-J: Tcra-J<tm1Tgi>/Tcra-J<tm1Tgi> PMID:15485631
- Atp8b1: Atp8b1<em1(IMPC)Tcp>/Atp8b1<em1(IMPC)Tcp>
- Pstpip2 (proline-serine-threonine phosphatase-interacting protein 2): Pstpip2<em1(IMPC)Tcp>/Pstpip2<em1(IMPC)Tcp>
- Erlin1: Erlin1<em1(IMPC)Tcp>/Erlin1<em1(IMPC)Tcp>
- Dram1: Dram1<tm1.1(KOMP)Vlcg>/Dram1<tm1.1(KOMP)Vlcg>
- Ssr1: Ssr1<em1(IMPC)Mbp>/Ssr1<+>
- Socs1: Socs1<tm1Jni>/Socs1<+> PMID:15197228
- Hif1an: Hif1an<em1(IMPC)Mbp>/Hif1an<em1(IMPC)Mbp>
- Pank4: Pank4<em1(IMPC)Kmpc>/Pank4<em1(IMPC)Kmpc>
- Hbb-b1: Hbb-b1<MommeD7>/Hbb-b1<MommeD7> PMID:23040355; Hbb-b1<Rbc13>/Hbb-b1<Rbc13> PMID:23040355
- Pank1 (pantothenate kinase 1): Pank1<em1(IMPC)Mbp>/Pank1<em1(IMPC)Mbp>
- Larp1: Larp1<em1(IMPC)Mbp>/Larp1<+>
- Msi2 (musashi RNA-binding protein 2): Msi2<em1(IMPC)Mbp>/Msi2<em1(IMPC)Mbp>
- Muc5b: Muc5b<em1(IMPC)Mbp>/Muc5b<em1(IMPC)Mbp>
- Mllt10: Mllt10<em1(IMPC)Mbp>/Mllt10<+>
- Hacd3: Hacd3<em1(IMPC)Mbp>/Hacd3<em1(IMPC)Mbp>
- Gimap5: Gimap5<m1Btlr>/Gimap5<m1Btlr> PMID:20190135
- Jarid2 (jumonji and AT-rich interaction domain containing 2): Jarid2<jumonji>/Jarid2<jumonji> PMID:9376320
- Dnaaf11: Dnaaf11<tm1.2Hmd>/Dnaaf11<tm1.2Hmd> PMID:27353389
- Trim37: Trim37<Gt(RRO307)Byg>/Trim37<Gt(RRO307)Byg> PMID:27044324
- Rttn: Rttn<em1(IMPC)Tcp>/Rttn<+>
- Epha6: Epha6<tm1b(KOMP)Wtsi>/Epha6<tm1b(KOMP)Wtsi>
- Mllt6: Mllt6<em1(IMPC)Tcp>/Mllt6<em1(IMPC)Tcp>
- Ociad1: Ociad1<tm1.1Msin>/Ociad1<tm1.1Msin> PMID:30952670
- Arhgef2: Arhgef2<em1(IMPC)Mbp>/Arhgef2<em1(IMPC)Mbp>
- Ythdf3: Ythdf3<em1(IMPC)Mbp>/Ythdf3<em1(IMPC)Mbp>
- Ntmt1: Ntmt1<tm1(NCOM)Mfgc>/Ntmt1<tm1(NCOM)Mfgc> PMID:25843235
- Enkur: Enkur<tm1Hmf>/Enkur<tm1Hmf> PMID:29257953
- Fuz: Fuz<b2b1273Clo>/Fuz<b2b1273Clo>
- Ad: Ad/Ad PMID:420754; Ad/Ad<+> PMID:420754
- cab: cab/cab PMID:3856887
- Rb1: Rb1<tm1Tyj>/Rb1<tm1Tyj> PMID:1406933
- Atg5: Atg5<tm1Nmz>/Atg5<tm1Nmz> PMID:16625204
- Rbbp4: Rbbp4<em1(IMPC)Mbp>/Rbbp4<+>
- Wdhd1: Wdhd1<em1(IMPC)Rbrc>/Wdhd1<+>
- Plin4: Plin4<tm1.1(KOMP)Wtsi>/Plin4<tm1.1(KOMP)Wtsi>
- Lyz2: Lyz2<tm1(HBEGF)Mtka>/Lyz2<+> PMID:17404282
- Wnt5a: Wnt5a<tm1Amc>/Wnt5a<tm1Amc> PMID:19577771
- Meis3 (Meis homeobox 3): Meis3<tm1b(EUCOMM)Hmgu>/Meis3<tm1b(EUCOMM)Hmgu>
- Bbs4: Bbs4<Gt1Nk>/Bbs4<Gt1Nk> PMID:16794820
- Hnf1a: Hnf1a<tm1.1Ylee>/Hnf1a<tm2Ylee> PMID:12529398
- Sharpin: Sharpin<cpdm>/Sharpin<cpdm> PMID:8362989
- Mtfmt: Mtfmt<em1Heb>/Mtfmt<+> PMID:36983072
- Pdik1l: Pdik1l<em1(IMPC)Mbp>/Pdik1l<em1(IMPC)Mbp>
- Plg (plasminogen): Plg<tm1Jld>/Plg<tm1Jld> PMID:7705657; Plg<tm1Jld>/Plg<tm1Jld> PMID:8929539
- Sidt1: Sidt1<tm1.1(KOMP)Vlcg>/Sidt1<tm1.1(KOMP)Vlcg>
- Fmo5: Fmo5<em1(IMPC)Mbp>/Fmo5<em1(IMPC)Mbp>
- Crlf2: Crlf2<em1(IMPC)Mbp>/Crlf2<em1(IMPC)Mbp>
- B9d2: B9d2<tm1a(EUCOMM)Wtsi>/B9d2<tm1a(EUCOMM)Wtsi>
- Entr1: Entr1<em1(IMPC)Mbp>/Entr1<em1(IMPC)Mbp>
- Abca5: Abca5<tm1Akya>/Abca5<tm1Akya> PMID:15870284
- Hmbs: Hmbs<tm2Uam>/Hmbs<tm3Uam> PMID:30615115; Hmbs<tm1.1Rjde>/Hmbs<tm1.1Rjde> PMID:30615115
- Bcl2l12: Bcl2l12<tm1.1(KOMP)Vlcg>/Bcl2l12<tm1.1(KOMP)Vlcg>
- Rac2: Rac2<em1(IMPC)Mbp>/Rac2<em1(IMPC)Mbp>
- Kcnh8: Kcnh8<em1(IMPC)Mbp>/Kcnh8<em1(IMPC)Mbp>
- Taar8c: Taar8c<em1(IMPC)Mbp>/Taar8c<em1(IMPC)Mbp>
- Cfap45: Cfap45<em1Hmd>/Cfap45<em1Hmd> PMID:33139725
- Mat1a: Mat1a<tm1Jmm>/Mat1a<tm1Jmm> PMID:11320206
- Slc9b1: Slc9b1<em1(IMPC)Mbp>/Slc9b1<em1(IMPC)Mbp>
- Nrbf2: Nrbf2<Gt(Ayu21-W143)Imeg>/Nrbf2<Gt(Ayu21-W143)Imeg> PMID:24849286
- Trim61: Trim61<em1(IMPC)Mbp>/Trim61<em1(IMPC)Mbp>
- Gdf1: Gdf1<tm1Sjl>/Gdf1<tm1Sjl> PMID:10700179
- Gapvd1: Gapvd1<em1(IMPC)Mbp>/Gapvd1<+>
- Dnase1l3: Dnase1l3<em1(IMPC)Mbp>/Dnase1l3<em1(IMPC)Mbp>
- fm: fm/fm PMID:4360771
- Reg3b (regenerating islet-derived 3 beta): Reg3b<em1(IMPC)Mbp>/Reg3b<em1(IMPC)Mbp>
- Rbm3: Rbm3<tm1.1(KOMP)Vlcg>/Y
- Neurl4: Neurl4<em1(IMPC)Mbp>/Neurl4<em1(IMPC)Mbp>
- Irag1 (inositol 1,4,5-triphosphate receptor associated 1): Irag1<em1(IMPC)Ccpcz>/Irag1<em1(IMPC)Ccpcz>
- Tmem132b: Tmem132b<em1(IMPC)Ccpcz>/Tmem132b<em1(IMPC)Ccpcz>
- Scp2: Scp2<tm1Kier>/Scp2<tm1Kier> PMID:17068117
- Kat8: Kat8<em1(IMPC)Mbp>/Kat8<+>
- Vrk3: Vrk3<em1(IMPC)Mbp>/Vrk3<em1(IMPC)Mbp>
- Cnot3: Cnot3<em1(IMPC)Rbrc>/Cnot3<+>
- Cth: Cth<tm1Iish>/Cth<tm1Iish> PMID:20566639
- Igf1r: Igf1r<hyft>/Igf1r<hyft> PMID:11818962
- Bsg: Bsg<tm1Tmu>/Bsg<tm1Tmu> PMID:9501026
- Or9g4: Or9g4<em1(IMPC)Mbp>/Or9g4<em1(IMPC)Mbp>
- Kif9: Kif9<em1(IMPC)Mbp>/Kif9<em1(IMPC)Mbp>
- Ubtf: Ubtf<em1(IMPC)Mbp>/Ubtf<+>
- Ube2j2: Ube2j2<em1(IMPC)Rbrc>/Ube2j2<em1(IMPC)Rbrc>
- Duox2: Duox2<em1(IMPC)Mbp>/Duox2<em1(IMPC)Mbp>
- Pex1: Pex1<tm1.1Hrw>/Pex1<tm1.1Hrw> PMID:31207289
- C1qtnf1: C1qtnf1<em1(IMPC)Mbp>/C1qtnf1<em1(IMPC)Mbp>
- Trex1: Trex1<em1(IMPC)Ccpcz>/Trex1<em1(IMPC)Ccpcz>
- Shank1: Shank1<em1(IMPC)Mbp>/Shank1<em1(IMPC)Mbp>
- Ntrk2: Ntrk2<tm1Mini>/Ntrk2<+> PMID:24619096
- Mta1: Mta1<em1(IMPC)Ccpcz>/Mta1<+>
- Fam167a: Fam167a<em1(IMPC)Ccpcz>/Fam167a<em1(IMPC)Ccpcz>
- Foxn1: Foxn1<nu>/Foxn1<nu> PMID:5980117
- Igh: Igh<tm1(PAX5)Mbu>/Igh<tm1(PAX5)Mbu> PMID:16968900; Igh<tm1(PAX5)Mbu>/Igh<+> PMID:16968900
- Extl3 (exostosin-like glycosyltransferase 3): Extl3<em1(IMPC)Mbp>/Extl3<+>
- Ebf2: Ebf2<em1(IMPC)Mbp>/Ebf2<+>
- Ppt2: Ppt2<tm1Hof>/Ppt2<tm1Hof> PMID:14528005
- Gjb4: Gjb4<tm1.1(KOMP)Vlcg>/Gjb4<tm1.1(KOMP)Vlcg>
- Epha3: Epha3<em1(IMPC)Mbp>/Epha3<em1(IMPC)Mbp>
- Nos1: Nos1<tm1Plh>/Nos1<tm1Plh> PMID:16246868
- Tph2: Tph2<em1(IMPC)Mbp>/Tph2<+>
- Lipa: Lipa<tm1Hodu>/Lipa<tm1Hodu> PMID:9700186
- Arf6: Arf6<tm1Yaka>/Arf6<tm1Yaka> PMID:16880525
- Dcaf8: Dcaf8<em1(IMPC)Ccpcz>/Dcaf8<em1(IMPC)Ccpcz>
- Cd1d1: Cd1d1<tm1Luc>/Cd1d1<tm1Luc> PMID:15485631
- Anks6: Anks6<b2b1801.1Clo>/Anks6<b2b1801.1Clo>
- Psme4: Psme4<b2b1508Clo>/Psme4<b2b1508Clo>
- Cyp7a1: Cyp7a1<tm1Rus>/Cyp7a1<tm1Rus> PMID:8663429
- Dbn1: Dbn1<tm1b(KOMP)Wtsi>/Dbn1<+>
- Socs3: Socs3<tm1Jni>/Socs3<tm1Jni> PMID:10490101
- Eloa: Eloa<em1(IMPC)Mbp>/Eloa<+>
- Col1a1: Col1a1<tm1Dab>/Col1a1<tm1Dab> PMID:21193410
- Lrp6: Lrp6<Gt(LST067)Byg>/Lrp6<+> PMID:22232553; Lrp6<tm1Arma>/Lrp6<tm1Arma> PMID:25917329
- Gal3st1: Gal3st1<em1(IMPC)Rbrc>/Gal3st1<em1(IMPC)Rbrc>
- Mfsd2a: Mfsd2a<tm1Dls>/Mfsd2a<tm1Dls> PMID:23209793
- Hddc3: Hddc3<tm1.1(KOMP)Vlcg>/Hddc3<tm1.1(KOMP)Vlcg>
- Arb2a: Arb2a<em2(IMPC)Ccpcz>/Arb2a<em2(IMPC)Ccpcz>
- Megf8: Megf8<hlb611>/Megf8<hlb611> PMID:18043505
- Hikeshi: Hikeshi<em1(IMPC)Rbrc>/Hikeshi<+>
- Dnah5: Dnah5<hlb612>/Dnah5<hlb612> PMID:18037990; Dnah5<b2b016Clo>/Dnah5<b2b016Clo>
- Pkdcc: Pkdcc<em1(IMPC)Mbp>/Pkdcc<+>
- b2b386.2Clo: b2b386.2Clo/b2b386.2Clo
- Cdk10: Cdk10<tm1.2Kald>/Cdk10<tm1.2Kald> PMID:28886341
- Gp2: Gp2<em1(IMPC)Mbp>/Gp2<em1(IMPC)Mbp>
- Mks1: Mks1<hlb614>/Mks1<hlb614> PMID:21045211
- Malrd1: Malrd1<em1(IMPC)Mbp>/Malrd1<em1(IMPC)Mbp>
- Cuta: Cuta<em1(IMPC)Mbp>/Cuta<em1(IMPC)Mbp>
- Phkg1: Phkg1<tm1.1(KOMP)Vlcg>/Phkg1<tm1.1(KOMP)Vlcg>
- Lefty2: Lefty2<tm2Hmd>/Lefty2<tm2Hmd> PMID:11703930
- Clcnkb (chloride channel, voltage-sensitive Kb): Clcnkb<em1(IMPC)Mbp>/Clcnkb<em1(IMPC)Mbp>
- Flt4 (FMS-like tyrosine kinase 4): Flt4<Chy>/Flt4<+> PMID:11592985
- Emb: Emb<tm1b(KOMP)Wtsi>/Emb<+>
- Asah1: Asah1<tm1Esc>/Asah1<+> PMID:11829492
- Fstl3: Fstl3<tm1.1(KOMP)Vlcg>/Fstl3<tm1.1(KOMP)Vlcg>
- Rigi: Rigi<em1(IMPC)Mbp>/Rigi<em1(IMPC)Mbp>
- Gnmt: Gnmt<tm1Ymac>/Gnmt<tm1Ymac> PMID:17937387
- Fam219a: Fam219a<em1(IMPC)Ccpcz>/Fam219a<em1(IMPC)Ccpcz>
- Bcs1l: Bcs1l<tm1.1Levp>/Bcs1l<tm1.1Levp> PMID:21274865; Bcs1l<tm1.1Levp>/Bcs1l<tm1.1Levp> PMID:28424480
- Cln8: Cln8<em1(IMPC)Mbp>/Cln8<em1(IMPC)Mbp>
- Bicc1: Bicc1<jcpk-bpk>/Bicc1<jcpk-bpk> PMID:8476712
- Pstpip1: Pstpip1<em1(IMPC)Ccpcz>/Pstpip1<em1(IMPC)Ccpcz>
- Spi1: Spi1<tm1.3Dgt>/Spi1<tm1.3Dgt> PMID:15146183
- Ercc4: Ercc4<tm1Fwa>/Ercc4<tm1Fwa> PMID:14729965
- Zic3: Zic3<tm1Bca>/Zic3<tm1Bca> PMID:11959836; Zic3<tm1Bca>/Y PMID:11959836; Zic3<tm1Bca>/Zic3<+> PMID:11959836
- Mtarc1: Mtarc1<tm1.1Vlcg>/Mtarc1<tm1.1Vlcg> PMID:38437227
- Rad17: Rad17<tm1Maas>/Rad17<tm1Maas> PMID:15297881
- Gch1 (GTP cyclohydrolase 1): Gch1<em1Ypt>/Gch1<em1Ypt> PMID:30742839
- Col3a1: Col3a1<tm1Jae>/Col3a1<tm1Jae> PMID:9050868
- Hgf: Hgf<tm1Cbm>/Hgf<tm1Cbm> PMID:7854452
- Asic3: Asic3<em1(IMPC)Mbp>/Asic3<em1(IMPC)Mbp>
- Hint2: Hint2<tm1.1Geno>/Hint2<tm1.1Geno> PMID:22961760
- Thbs1: Thbs1<tm1.1(KOMP)Vlcg>/Thbs1<tm1.1(KOMP)Vlcg>
- Hoxa4: Hoxa4<em1(IMPC)Mbp>/Hoxa4<em1(IMPC)Mbp>
- anx (anorexia): anx/anx PMID:6595305; anx/anx
- Pkd2: Pkd2<tm1Gwu>/Pkd2<tm1Gwu> PMID:18782757
- b2b1801Clo: b2b1801Clo/b2b1801Clo
- Hexb: Hexb<tm1Rlp>/Hexb<tm1Rlp> PMID:7550345
- Serac1: Serac1<em1Bcgen>/Serac1<em1Bcgen> PMID:35235340
- Ccn3: Ccn3<em1(IMPC)Mbp>/Ccn3<em1(IMPC)Mbp>
- Rbm10: Rbm10<em1(IMPC)Mbp>/Rbm10<+>
- Mettl28 (methyltransferase like 28): 2700097O09Rik<tm1.1(KOMP)Vlcg>/2700097O09Rik<tm1.1(KOMP)Vlcg>
- Sugp1: Sugp1<em1(IMPC)Mbp>/Sugp1<+>
- Phkb: Phkb<em1(IMPC)J>/Phkb<+> PMID:36077341
- Taar8b: Taar8b<em1(IMPC)Mbp>/Taar8b<em1(IMPC)Mbp>
- Sox21: Sox21<em1(IMPC)Mbp>/Sox21<em1(IMPC)Mbp>
- Aspscr1: Aspscr1<em1(IMPC)Tcp>/Aspscr1<em1(IMPC)Tcp>
- Jak1: Jak1<M1Mhda>/Jak1<+> PMID:23791841
- Vps13b: Vps13b<em1(IMPC)Tcp>/Vps13b<em1(IMPC)Tcp>
- Mdm2: Mdm2<tm2.1Snj>/Mdm2<tm2.1Snj> PMID:22624716
- Gramd2a: Gramd2a<em1(IMPC)Tcp>/Gramd2a<em1(IMPC)Tcp>
- Top2a: Top2a<em2(IMPC)Tcp>/Top2a<+>
- Gjb1: Gjb1<tm1Kwi>/Gjb1<tm1Kwi> PMID:8790370
- Ccl28: Ccl28<em1(IMPC)Ccpcz>/Ccl28<em1(IMPC)Ccpcz>
- Sh3pxd2a: Sh3pxd2a<tm1b(EUCOMM)Wtsi>/Sh3pxd2a<tm1b(EUCOMM)Wtsi>
- Rnd2: Rnd2<em1(IMPC)Mbp>/Rnd2<em1(IMPC)Mbp>
- Soat1: Soat1<tm1Far>/Soat1<tm1Far> PMID:8943057
- Mtap: Mtap<Gt(RRK081)Byg>/Mtap<+> PMID:17534888; Mtap<em1(IMPC)Mbp>/Mtap<+>
- Fgd5: Fgd5<em1(IMPC)Mbp>/Fgd5<+>
- Dancr: Dancr<em1.1Bcgen>/Dancr<em1.1Bcgen> PMID:36183859
- Lingo2: Lingo2<em1(IMPC)Kmpc>/Lingo2<em1(IMPC)Kmpc>
- Sowaha: Sowaha<em1(IMPC)Mbp>/Sowaha<em1(IMPC)Mbp>
- Grn: Grn<tm1.1Geno>/Grn<tm1.1Geno> PMID:22733568
- Luc7l (Luc7-like): Luc7l<em1(IMPC)Mbp>/Luc7l<em1(IMPC)Mbp>
- Vdac3: Vdac3<em1(IMPC)Hmgu>/Vdac3<em1(IMPC)Hmgu>
- Ptgs2: Ptgs2<tm1Unc>/Ptgs2<tm1Unc> PMID:11158594
- Il9r: Il9r<em1(IMPC)Mbp>/Il9r<em1(IMPC)Mbp>
- Tbl1xr1: Tbl1xr1<tm1b(EUCOMM)Hmgu>/Tbl1xr1<+>
- Rxfp2: Rxfp2<tm1b(EUCOMM)Wtsi>/Rxfp2<tm1b(EUCOMM)Wtsi>
- Pole2 (polymerase (DNA directed), epsilon 2 (p59 subunit)): Pole2<em1(IMPC)Mbp>/Pole2<+>
- Nt5c2: Nt5c2<em1(IMPC)Hmgu>/Nt5c2<em1(IMPC)Hmgu>
- Bst2: Bst2<em1(IMPC)Mbp>/Bst2<em1(IMPC)Mbp>
- Bmp5 (bone morphogenetic protein 5): Bmp5<se>/Bmp5<se> PMID:5692092; Bmp5<se-Ca>/Bmp5<se-Ca> PMID:5692092
- Chsy1: Chsy1<em1(IMPC)Mbp>/Chsy1<em1(IMPC)Mbp>
- Tmem63c: Tmem63c<em1(IMPC)Rbrc>/Tmem63c<em1(IMPC)Rbrc>
- Golga2: Golga2<tm1(KOMP)Vlcg>/Golga2<tm1(KOMP)Vlcg> PMID:29128360
- Spp1: Spp1<tm1Rit>/Spp1<tm1Rit> PMID:15485631
- Zfp236: Zfp236<em1(IMPC)Mbp>/Zfp236<+>
- Meis2: Meis2<tm1.2Zkoz>/Meis2<tm1.2Zkoz> PMID:26545946
- Sbf1: Sbf1<em1(IMPC)Mbp>/Sbf1<em1(IMPC)Mbp>
- Polr1b: Polr1b<em1(IMPC)Tcp>/Polr1b<+>
- Odad3: Odad3<tm1b(EUCOMM)Hmgu>/Odad3<tm1b(EUCOMM)Hmgu> PMID:31383820
- Cln3 (CLN3 lysosomal/endosomal transmembrane protein, battenin): Cln3<tm1Mkat>/Cln3<tm1Mkat> PMID:10440905
- Loricrin: Loricrin<tm1.1(KOMP)Vlcg>/Loricrin<+>
- Sik3: Sik3<tm1Htake>/Sik3<tm1Htake> PMID:22662228
- Maf: Maf<em1(IMPC)Mbp>/Maf<+>
- Vhl: Vhl<tm1.1Lss>/Vhl<+> PMID:14500363; Vhl<tm1Mcs>/Vhl<tm1Mcs> PMID:17992257
- Adrb2: Adrb2<em1(IMPC)Mbp>/Adrb2<em1(IMPC)Mbp>
- Gata1 (GATA binding protein 1): Gata1<tm2Sho>/Gata1<tm2Sho> PMID:12149188; Gata1<tm2Sho>/Y PMID:12149188
- Klk11: Klk11<em1(IMPC)Ccpcz>/Klk11<em1(IMPC)Ccpcz>
- Tgfbr2: Tgfbr2<em1(IMPC)Rbrc>/Tgfbr2<+>
- Spred2: Spred2<em1(IMPC)Mbp>/Spred2<em1(IMPC)Mbp>
- Crbn: Crbn<tm1Csp>/Crbn<tm1Csp> PMID:23349485
- Il17ra: Il17ra<em1(IMPC)Mbp>/Il17ra<em1(IMPC)Mbp>
- Sod1: Sod1<m1H>/Sod1<m1H> PMID:25468678
- Npc1 (NPC intracellular cholesterol transporter 1): Npc1<tm1Tacf>/Npc1<tm1Tacf> PMID:28167839
- Zbtb16: Zbtb16<em1(IMPC)Mbp>/Zbtb16<em1(IMPC)Mbp>
- Fbrsl1: Fbrsl1<em1(IMPC)Tcp>/Fbrsl1<em1(IMPC)Tcp>
- Pdgfc (platelet-derived growth factor, C polypeptide): Pdgfc<tm1b(EUCOMM)Hmgu>/Pdgfc<+>
- Elovl6: Elovl6<Gt(OST222498)Lex>/Elovl6<Gt(OST222498)Lex> PMID:17906635
- Mrtfb: Mrtfb<Gt(RRJ478)Byg>/Mrtfb<Gt(RRJ478)Byg> PMID:17183527
- skimp: skimp/skimp PMID:12152619
- Cthrc1: Cthrc1<em1(IMPC)Mbp>/Cthrc1<em1(IMPC)Mbp>
- Mycn: Mycn<tm1Fwa>/Mycn<tm1Fwa> PMID:9520320
- Nrsn2: Nrsn2<em1(IMPC)Kmpc>/Nrsn2<em1(IMPC)Kmpc>
- Ncoa5: Ncoa5<tm1Hxia>/Ncoa5<+> PMID:24332041
- Mapk8ip1: Mapk8ip1<tm3.1Rjd>/Mapk8ip1<tm3.1Rjd> PMID:20679483
- Krt18: Krt18<tm1Tmm>/Krt18<tm1Tmm> PMID:27689336; Krt18<tm1Tmm>/Krt18<+> PMID:27689336
- b2b1297Clo: b2b1297Clo/b2b1297Clo
- Cndp2: Cndp2<em1(IMPC)Mbp>/Cndp2<em1(IMPC)Mbp>
- Glmp: Glmp<Gt(P084H04)Wrst>/Glmp<Gt(P084H04)Wrst> PMID:31661432
- Trap1 (TNF receptor-associated protein 1): Trap1<Gt(E150H04)Wrst>/Trap1<Gt(E150H04)Wrst> PMID:25088416
- Rplp1: Rplp1<tm1.1Melt>/Rplp1<tm1.2Melt> PMID:24959908
- Rpl12: Rpl12<em1(IMPC)Mbp>/Rpl12<+>
- Alkbh1 (alkB homolog 1, histone H2A dioxygenase): Alkbh1<tm1b(EUCOMM)Hmgu>/Alkbh1<+>
- Pfkm: Pfkm<em1(IMPC)Mbp>/Pfkm<+>
- Aebp1: Aebp1<tm1Mdl>/Aebp1<tm1Mdl> PMID:11438679
- Akap13: Akap13<em1(IMPC)Mbp>/Akap13<em1(IMPC)Mbp>
- Atp7b: Atp7b<tm1Tcg>/Atp7b<tm1Tcg> PMID:10441329; Atp7b<tx-J>/Atp7b<tx-J> PMID:14617772
- Lefty1: Lefty1<tm1Hmd>/Lefty1<tm1Hmd> PMID:9708731
- Rdx: Rdx<tm1Sts>/Rdx<tm1Sts> PMID:12068294
- Ubqln4 (ubiquilin 4): Ubqln4<em1(IMPC)Mbp>/Ubqln4<em1(IMPC)Mbp>
- Cd36: Cd36<em1(IMPC)Mbp>/Cd36<em1(IMPC)Mbp>
- Pdss1: Pdss1<em1(IMPC)Mbp>/Pdss1<+>
- Psap: Psap<tm2Suz>/Psap<tm2Suz> PMID:23446636; Psap<tm4.1Ggb>/Psap<tm4.1Ggb> PMID:23446636
- Mpzl3: Mpzl3<rc>/Mpzl3<rc> PMID:24531688; Mpzl3<tm1Tacz>/Mpzl3<tm1Tacz> PMID:23715724
- Slc13a5: Slc13a5<tm1.2Helf>/Slc13a5<tm1.2Helf> PMID:21803289
- Dnaaf3: Dnaaf3<b2b1739Clo>/Dnaaf3<b2b1739Clo>
- Bmpr1b: Bmpr1b<em1(IMPC)Mbp>/Bmpr1b<em1(IMPC)Mbp>
- Ifng: Ifng<tm1Yiw>/Ifng<tm1Yiw> PMID:9765476
- Ltb: Ltb<tm1Kpf>/Ltb<tm1Kpf> PMID:9256477
- Ift88: Ift88<Tg737Rpw>/Ift88<Tg737Rpw> PMID:11773599; Ift88<Tg737Rpw>/Ift88<tm1Rpw> PMID:10804177
- Pdlim7: Pdlim7<em1(IMPC)Mbp>/Pdlim7<em1(IMPC)Mbp>
- Tnfaip8l1: Tnfaip8l1<em1(IMPC)Mbp>/Tnfaip8l1<em1(IMPC)Mbp>
- Sptbn1: Sptbn1<tm1Mish>/Sptbn1<tm1Mish> PMID:12543979; Sptbn1<tm1Mish>/Sptbn1<+> PMID:20739274
- Cwc22: Cwc22<em1(IMPC)Mbp>/Cwc22<+>
- Gprc5b: Gprc5b<tm1b(EUCOMM)Wtsi>/Gprc5b<tm1b(EUCOMM)Wtsi>
- Trappc1: Trappc1<em1(IMPC)Mbp>/Trappc1<+>
- Otc: Otc<spf>/Y PMID:7707692; Otc<spf>/Y PMID:8108192
- Cebpa: Cebpa<tm1Gjd>/Cebpa<tm1Gjd> PMID:7652557; Cebpa<tm1Kgx>/Cebpa<tm1Kgx> PMID:8798745
- Camk1d: Camk1d<em1(IMPC)Mbp>/Camk1d<em1(IMPC)Mbp>
- Ada: Ada<tm1Mw>/Ada<tm1Mw> PMID:7731963
- Traj18: Traj18<em1Hwata>/Traj18<em1Hwata> PMID:28986544
- Unc93b1: Unc93b1<tm1.1Kmiy>/Unc93b1<tm1.1Kmiy> PMID:21683627
- Serpinc1: Serpinc1<tm1Dwr>/Serpinc1<tm1Dwr> PMID:14592998
- Chst2: Chst2<em1(IMPC)Mbp>/Chst2<em1(IMPC)Mbp>
- Lgals3: Lgals3<tm1Ftl>/Lgals3<tm1Ftl> PMID:17029217
- Plcb1: Plcb1<em1(IMPC)Mbp>/Plcb1<+>
- Safb: Safb<tm1So>/Safb<tm1So> PMID:15798188
- Aldob: Aldob<tm1(KOMP)Vlcg>/Aldob<tm1(KOMP)Vlcg> PMID:25637246
- Nr1h4: Nr1h4<tm1Gonz>/Nr1h4<tm1Gonz> PMID:11030617; Nr1h4<tm1Gonz>/Nr1h4<tm1Gonz> PMID:17283114
- Atl3: Atl3<em1(IMPC)Tcp>/Atl3<em1(IMPC)Tcp>
- Cysltr2 (cysteinyl leukotriene receptor 2): Cysltr2<em1(IMPC)Mbp>/Cysltr2<em1(IMPC)Mbp>
- Nodal: Nodal<tm1Hmd>/Nodal<tm1Hmd> PMID:12654299
- Rbp1: Rbp1<tm1Ipc>/Rbp1<tm1Ipc> PMID:10487743
- Asxl1: Asxl1<tm1.1Mjxu>/Asxl1<+> PMID:24255920
- Ebf1: Ebf1<em1(IMPC)Mbp>/Ebf1<+>
- Acox1: Acox1<lampe1>/Acox1<lampe1> PMID:21760938
- Ubr2: Ubr2<tm1e.1(KOMP)Mbp>/Ubr2<+>
- Tspan32: Tspan32<em1(IMPC)Mbp>/Tspan32<em1(IMPC)Mbp>
- Mrgprb2: Mrgprb2<em1(IMPC)Tcp>/Mrgprb2<em1(IMPC)Tcp>
- Rgl1 (ral guanine nucleotide dissociation stimulator,-like 1): Rgl1<em1(IMPC)Mbp>/Rgl1<+>
- Gls2: Gls2<em1(IMPC)Tcp>/Gls2<em1(IMPC)Tcp>
- Ccdc39: Ccdc39<b2b2025.1Clo>/Ccdc39<b2b2025.1Clo>
- Chchd2: Chchd2<em1(IMPC)Mbp>/Chchd2<em1(IMPC)Mbp>
- Pex5: Pex5<tm1Baes>/Pex5<tm1Baes> PMID:9288097
- Dync1li1: Dync1li1<em1(IMPC)Tcp>/Dync1li1<+>
- Ffar3: Ffar3<em1(IMPC)Mbp>/Ffar3<em1(IMPC)Mbp>
- Gna15: Gna15<em1(IMPC)Mbp>/Gna15<em1(IMPC)Mbp>
- Cacna1c: Cacna1c<em1(IMPC)Mbp>/Cacna1c<+>
- Mmp21: Mmp21<b2b2458Clo>/Mmp21<b2b2458Clo>
- Lpp: Lpp<tm1b(KOMP)Wtsi>/Lpp<tm1b(KOMP)Wtsi>
- Ppp4r3b: Ppp4r3b<tm1b(EUCOMM)Hmgu>/Ppp4r3b<tm1b(EUCOMM)Hmgu>
- Mmut: Mmut<tm1Cpv>/Mmut<tm1Cpv> PMID:17937813
- Adar: Adar<em1Stsn>/Adar<tm1Olds> PMID:34343497
- Pptc7 (PTC7 protein phosphatase homolog): Pptc7<em1Pagd>/Pptc7<em1Pagd> PMID:31324765; Pptc7<em2Pagd>/Pptc7<em2Pagd> PMID:31324765
- Wipi1: Wipi1<em1(IMPC)Mbp>/Wipi1<em1(IMPC)Mbp>
- Clrn1: Clrn1<tm1.1(KOMP)Vlcg>/Clrn1<tm1.1(KOMP)Vlcg>
- Tmem150b: Tmem150b<em1(IMPC)Ccpcz>/Tmem150b<em1(IMPC)Ccpcz>
- Ppt1: Ppt1<tm1Aj>/Ppt1<tm1Aj> PMID:15649713
- Ppme1: Ppme1<em1(IMPC)Rbrc>/Ppme1<+>
- Nup210: Nup210<em1(IMPC)Mbp>/Nup210<em1(IMPC)Mbp>
- Ccdc25: Ccdc25<em1(IMPC)Mbp>/Ccdc25<+>
- Ccbe1: Ccbe1<tm1Mlkn>/Ccbe1<tm1Mlkn> PMID:23426945; Ccbe1<em1(IMPC)Mbp>/Ccbe1<+>
- Rb1cc1: Rb1cc1<tm1.2Guan>/Rb1cc1<tm1.2Guan> PMID:17015619
- Bcl2l15: Bcl2l15<tm1b(EUCOMM)Hmgu>/Bcl2l15<tm1b(EUCOMM)Hmgu>
- Ikbkg: Ikbkg<tm1Mka>/Y PMID:10911991
- Mfsd8: Mfsd8<tm1a(EUCOMM)Hmgu>/Mfsd8<tm1a(EUCOMM)Hmgu> PMID:24423645
- Ncoa6: Ncoa6<tm2Jxu>/Ncoa6<tm2Jxu> PMID:17908797; Ncoa6<tm1.1Jkr>/Ncoa6<tm1.1Jkr> PMID:12446700
- Etv6: Etv6<em1(IMPC)Rbrc>/Etv6<+>
- Gsk3b: Gsk3b<tm1Jrw>/Gsk3b<tm1Jrw> PMID:10894547
- Ms4a7: Ms4a7<em1.1Jddl>/Ms4a7<em1.1Jddl> PMID:38478630
- Cdk12 (cyclin dependent kinase 12): Cdk12<em1(IMPC)Tcp>/Cdk12<+>
- Nme2: Nme2<tm1.1(KOMP)Vlcg>/Nme2<tm1.1(KOMP)Vlcg>
- Hyal1: Hyal1<tm1Stn>/Hyal1<tm1Stn> PMID:18344557
- Disp3: Disp3<em1(IMPC)Mbp>/Disp3<em1(IMPC)Mbp>
- Lrrtm2: Lrrtm2<em1(IMPC)Mbp>/Lrrtm2<em1(IMPC)Mbp>
- Ddx6: Ddx6<em1(IMPC)Mbp>/Ddx6<+>
- Sra1: Sra1<tm1a(EUCOMM)Hmgu>/Sra1<tm1a(EUCOMM)Hmgu> PMID:24675075
- Tmed6: Tmed6<em1(IMPC)Rbrc>/Tmed6<em1(IMPC)Rbrc>
- Il6 (interleukin 6): Il6<tm1Poli>/Il6<tm1Poli> PMID:8910279
- Gbe1 (1,4-alpha-glucan branching enzyme 1): Gbe1<tm1Hoa>/Gbe1<tm1Hoa> PMID:21856731
- Irf2bp2 (interferon regulatory factor 2 binding protein 2): Irf2bp2<Gt(IST11591C1)Tigm>/Irf2bp2<Gt(IST11591C1)Tigm> PMID:26593974
- Ptcd2: Ptcd2<Gt(RRF537)Byg>/Ptcd2<Gt(RRF537)Byg> PMID:18729827
- Mfsd1: Mfsd1<tm1d(KOMP)Wtsi>/Mfsd1<tm1d(KOMP)Wtsi> PMID:31661432; Mfsd1<tm1a(KOMP)Wtsi>/Mfsd1<tm1a(KOMP)Wtsi> PMID:31661432; Mfsd1<em1(IMPC)Tcp>/Mfsd1<em1(IMPC)Tcp>
- Grik5: Grik5<em1(IMPC)Mbp>/Grik5<em1(IMPC)Mbp>
- Adgrl4: Adgrl4<em1(IMPC)Mbp>/Adgrl4<em1(IMPC)Mbp>
- b2b2821Clo: b2b2821Clo/b2b2821Clo
- Rpe: Rpe<em1(IMPC)Mbp>/Rpe<+>
- Sfmbt2: Sfmbt2<em1(IMPC)Mbp>/Sfmbt2<+>
- Cnot7: Cnot7<em1(IMPC)Rbrc>/Cnot7<em1(IMPC)Rbrc>
- Tgfb1: Tgfb1<tm1N>/Tgfb1<tm1N> PMID:17353357; Tgfb1<tm1Jmu>/Tgfb1<tm1Jmu> PMID:17353357
- Pde5a: Pde5a<em1(IMPC)Mbp>/Pde5a<+>
- Mir122: Mir122<tm1.1Apts>/Mir122<tm1.1Apts> PMID:22820290
- Clasp1 (CLIP associating protein 1): Clasp1<em1(IMPC)Mbp>/Clasp1<+>
- Hs3st3b1: Hs3st3b1<em2(IMPC)Mbp>/Hs3st3b1<em2(IMPC)Mbp>
- Cdh11: Cdh11<em1(IMPC)Mbp>/Cdh11<em1(IMPC)Mbp>
- Acbd5: Acbd5<tm1a(EUCOMM)Wtsi>/Acbd5<tm1a(EUCOMM)Wtsi> PMID:33244184
- Fgf20 (fibroblast growth factor 20): Fgf20<em1(IMPC)Ccpcz>/Fgf20<em1(IMPC)Ccpcz>
- Pof1b: Pof1b<em1(IMPC)Mbp>/Pof1b<em1(IMPC)Mbp>
- Ramp2: Ramp2<tm1.1Tash>/Ramp2<tm1.1Tash> PMID:18097473
- Neil1: Neil1<tm1Rsld>/Neil1<tm1Rsld> PMID:16446448
- Rtp4: Rtp4<tm1b(EUCOMM)Hmgu>/Rtp4<tm1b(EUCOMM)Hmgu>
- Man2b1: Man2b1<tm1Psa>/Man2b1<tm1Psa> PMID:10400983
- Cyp2c23: b2b386Clo/b2b386Clo
- Cfc1: Cfc1<tm1Mms>/Cfc1<tm1Mms> PMID:10521397
- Invs: Invs<inv>/Invs<inv> PMID:9664638; Invs<inv>/Invs<+> PMID:9664638
- Acvr2b: Acvr2b<tm1Enl>/Acvr2b<tm1Enl> PMID:9242489
- Pdzk1: Pdzk1<tm1Dls>/Pdzk1<tm1Dls> PMID:15994332
- C5ar2: C5ar2<tm1Gdy>/C5ar2<tm1Gdy> PMID:19620784
- Inha (inhibin alpha): Inha<tm1Bay>/Inha<tm1Bay> PMID:8090730
- Macroh2a2: Macroh2a2<em1(IMPC)Hmgu>/Macroh2a2<em1(IMPC)Hmgu>
- Gpc1: Gpc1<em1(IMPC)Mbp>/Gpc1<em1(IMPC)Mbp>
- Abcb4: Abcb4<tm1Bor>/Abcb4<tm1Bor> PMID:14752830
- Amfr (autocrine motility factor receptor): Amfr<Gt(IST12797A11)Tigm>/Amfr<Gt(IST12797A11)Tigm> PMID:25789613
- Chd2: Chd2<Gt(RRBO46)Byg>/Chd2<+> PMID:16810678
- Nab2: Nab2<tm1b(EUCOMM)Hmgu>/Nab2<tm1b(EUCOMM)Hmgu>
- Wdfy3: Wdfy3<em1(IMPC)Mbp>/Wdfy3<+>
- Plin1: Plin1<tm1Cdl>/Plin1<tm1Cdl> PMID:11371650
- Nynrin (NYN domain and retroviral integrase containing): Nynrin<em1(IMPC)Mbp>/Nynrin<em1(IMPC)Mbp>
- Cyp4v3: Cyp4v3<em1(IMPC)Mbp>/Cyp4v3<em1(IMPC)Mbp>
- C3: C3<tm1Crr>/C3<tm1Crr> PMID:19620784
- Zc3hav1l: Zc3hav1l<tm1b(EUCOMM)Wtsi>/Zc3hav1l<tm1b(EUCOMM)Wtsi>
- Foxp3: Foxp3<sf>/Y PMID:2053595; Foxp3<sf>/Y PMID:2320565
- Slc37a1: Slc37a1<tm1b(EUCOMM)Hmgu>/Slc37a1<tm1b(EUCOMM)Hmgu>
- Garem1: Garem1<em1(IMPC)Mbp>/Garem1<em1(IMPC)Mbp>
- Esrp2: Esrp2<tm1(KOMP)Vlcg>/Esrp2<tm1(KOMP)Vlcg> PMID:26531099
- Btbd18: Btbd18<em1(IMPC)Ccpcz>/Btbd18<em1(IMPC)Ccpcz>
- Rela: Rela<tm1Yuo>/Rela<tm1Yuo> PMID:9120401
- Krt72: Krt72<em1(IMPC)Ccpcz>/Krt72<em1(IMPC)Ccpcz>
- Bco2: Bco2<tm1Dnp>/Bco2<tm1Dnp> PMID:20962153
- Aif1l: Aif1l<tm1b(EUCOMM)Wtsi>/Aif1l<tm1b(EUCOMM)Wtsi>
- Wdr11: Wdr11<em1(IMPC)Mbp>/Wdr11<em1(IMPC)Mbp>
- Naa10: Naa10<em1(IMPC)Mbp>/Y
- Fbn2: Fbn2<em1(IMPC)Rbrc>/Fbn2<em1(IMPC)Rbrc>
- Tcra (T cell receptor alpha chain): Tcra<Ln1Ogu>/Tcra<+> PMID:17785826
- Pex2: Pex2<tm1Plf>/Pex2<tm1Plf> PMID:12746876; Pex2<tm1Plf>/Pex2<tm1Plf> PMID:9382874
- Agpat2: Agpat2<Gt(OST438470)Lex>/Agpat2<Gt(OST438470)Lex> PMID:21051554; Agpat2<em1(IMPC)Ccpcz>/Agpat2<+>
- Lrp1 (low density lipoprotein receptor-related protein 1): Lrp1<tm2Ajmr>/Lrp1<tm2Ajmr> PMID:16382151
- Scmh1: Scmh1<tm1e.1(EUCOMM)Hmgu>/Scmh1<tm1e.1(EUCOMM)Hmgu>
- Dnah11: Dnah11<iv>/Dnah11<iv> PMID:1638728; Dnah11<b2b1289Clo>/Dnah11<b2b1289Clo>
- Fech: Fech<m1Pas>/Fech<tm1.1(FECH*)Emi> PMID:28093505
- Abcg8: Abcg8<tm1b(KOMP)Wtsi>/Abcg8<tm1b(KOMP)Wtsi>
- Onecut2 (one cut domain, family member 2): Onecut2<tm1Flem>/Onecut2<tm1Flem> PMID:16103213
- Pebp1: Pebp1<em1(IMPC)Tcp>/Pebp1<em1(IMPC)Tcp>
- Nckap1l: Nckap1l<m1Iri>/Nckap1l<m1Iri> PMID:19015308
- Pja1: Pja1<em1(IMPC)Mbp>/Y
- Fdx2: Fdx2<em1(IMPC)Rbrc>/Fdx2<em1(IMPC)Rbrc>
- Crkl: Crkl<tm1Hkp>/Crkl<tm1Hkp> PMID:12082638
- Jag1: Jag1<Ndr>/Jag1<Ndr> PMID:29162437
- Nthl1 (nth (endonuclease III)-like 1 (E.coli)): Nthl1<em1(IMPC)Mbp>/Nthl1<em1(IMPC)Mbp>
- Daw1: Daw1<b2b1584Clo>/Daw1<b2b1584Clo>
- 1700069L16Rik (RIKEN cDNA 1700069L16 gene): 1700069L16Rik<em1(IMPC)Mbp>/1700069L16Rik<em1(IMPC)Mbp>
- Apex1: Apex1<tm1Djc>/Apex1<+> PMID:15340075
- Fah: Fah<em1(IMPC)Mbp>/Fah<+>
- Txnrd2: Txnrd2<tm1.1Marc>/Txnrd2<tm1.1Marc> PMID:15485910
- Adnp2: Adnp2<em3(IMPC)Tcp>/Adnp2<em3(IMPC)Tcp>; Adnp2<em3(IMPC)Tcp>/Adnp2<+>
- Erap1: Erap1<tm2b(EUCOMM)Wtsi>/Erap1<tm2b(EUCOMM)Wtsi>
- Ppp1r15b: Ppp1r15b<tm1Dron>/Ppp1r15b<tm1Dron> PMID:19181853
- Gla: Gla<tm1Kul>/Y PMID:9122231
- Alad (aminolevulinate, delta-, dehydratase): Alad<em1(IMPC)Tcp>/Alad<+>
- Uggt2: Uggt2<tm1b(KOMP)Wtsi>/Uggt2<tm1b(KOMP)Wtsi>
- Rbm22: Rbm22<em1(IMPC)Mbp>/Rbm22<+>
- Acoxl: Acoxl<em1(IMPC)Mbp>/Acoxl<em1(IMPC)Mbp>
- Ube2f: Ube2f<em1(IMPC)Mbp>/Ube2f<+>
- Opa3 (optic atrophy 3): Opa3<m1Votr>/Opa3<m1Votr> PMID:18222992
- Pemt: Pemt<tm1J>/Pemt<tm1J> PMID:11773510
- Jup: Jup<tm1Ruiz>/Jup<tm1Ruiz> PMID:8858175
- Ndfip1: Ndfip1<Gt(RRD002)Byg>/Ndfip1<Gt(RRD002)Byg> PMID:17137798
- Id3: Id3<em1(IMPC)Mbp>/Id3<em1(IMPC)Mbp>
- Abhd17c (abhydrolase domain containing 17C): Abhd17c<em1(IMPC)Mbp>/Abhd17c<em1(IMPC)Mbp>
- Slc29a3: Slc29a3<em1(IMPC)Mbp>/Slc29a3<em1(IMPC)Mbp>
- Tnn: Tnn<em1(IMPC)Mbp>/Tnn<em1(IMPC)Mbp>
- Tle4: Tle4<em1(IMPC)Mbp>/Tle4<em1(IMPC)Mbp>
- Pkhd1: Pkhd1<tm1Cjwa>/Pkhd1<tm1Cjwa> PMID:17519956; Pkhd1<tm1Gwu>/Pkhd1<tm1Gwu> PMID:18782757
- Slc10a1: Slc10a1<em1(IMPC)Mbp>/Slc10a1<em1(IMPC)Mbp>
- Rel: Rel<tm1Brv>/Rel<tm1Brv> PMID:9529314
- Gstz1: Gstz1<tm1Jmfc>/Gstz1<tm1Jmfc> PMID:12052898
- Gip: Gip<tm1Nina>/Gip<tm1Nina> PMID:31977316
- Drgx: Drgx<em1(IMPC)Mbp>/Drgx<+>
- Trmt1: Trmt1<tm1b(EUCOMM)Hmgu>/Trmt1<+>
- Egfr: Egfr<tm1Mag>/Egfr<tm1Mag> PMID:7618084
- Abcb10: Abcb10<tm1.2Tafu>/Abcb10<tm1.2Tafu> PMID:24421385
- Trp53inp2: Trp53inp2<em1(IMPC)Mbp>/Trp53inp2<em1(IMPC)Mbp>
- Zfp36l2: Zfp36l2<tm2Pjb>/Zfp36l2<tm2Pjb> PMID:19633199

Phenotype: abnormal liver morphology
any structural anomaly of the bile-secreting organ that is important for detoxification, for fat, carbohydrate, and protein metabolism, and for glycogen storage
Identifier: MP:0000598
Synonyms: abnormal hepatic morphology
Parent terms: is a abnormal hepatobiliary system morphology
Child terms with annotated genes: abnormal liver development (55); pale liver (85); hepatic necrosis (78); decreased susceptibility to hepatic steatosis (92); hepatic steatosis (231); liver cirrhosis (6); abnormal liver copper level (6); liver degeneration (31); liver cyst (13); liver abscess (5); liver fibrosis (63); abnormal liver size (557); increased liver tumor incidence (104); abnormal liver iron level (37); abnormal liver parenchyma morphology (226); abnormal intrahepatic bile duct morphology (4); abnormal liver vasculature morphology (107); decreased liver tumor incidence (6); increased liver free fatty acids level (7); decreased liver free fatty acids level (8); herniated liver (19); absent liver (6); abnormal liver zinc level (2); abnormal hepatic cord morphology (4); abnormal liver cholesterol level (59); abnormal liver glycogen level (82); abnormal liver triglyceride level (190); dark liver (8); abnormal liver manganese level (1); abnormal falciform ligament morphology (1); increased susceptibility to hepatic steatosis (15)
